Gene list: PMC7970116 F2
Species: Homo sapiens
Database: Enrichr library PFOCR Pathways 2023
Study: PMC7970116
Set type: genes read from a pathway figure of a published paper
Resource: https://pfocr.wikipathways.org/

Genes (10):
- CCL12
- CCL2 (C-C motif chemokine ligand 2)
- CCR2 (C-C motif chemokine receptor 2)
- CXCL12 (C-X-C motif chemokine ligand 12)
- CXCR2 (C-X-C motif chemokine receptor 2)
- CXCR4 (C-X-C motif chemokine receptor 4)
- FGF2 (fibroblast growth factor 2)
- HIF1A (hypoxia inducible factor 1 subunit alpha)
- ICAM1 (intercellular adhesion molecule 1)
- MMP9 (matrix metallopeptidase 9)
